Organism: Schizosaccharomyces pombe
Source: PomBase single-locus phenotype annotations

Genes whose perturbation gives this phenotype (1):
- ade4 (amidophosphoribosyltransferase Ade4): aza1-1 (unknown, Not assayed or wild type, Enzyme assay data) PMID:4314233

Phenotype: decreased IMP binding
A molecular function phenotype in which occurrence of IMP binding by a gene product (usually a protein) in a mutant is decreased. The affected gene product may be encoded by the mutated gene, or by a different gene.
Identifier: FYPO:0002309
Synonyms: reduced IMP binding
Parent terms: is a abnormal IMP binding
